# endoderm absent

Organism: Caenorhabditis elegans
Source: WormBase phenotype annotations

Animals lack the early blast cells that give rise to the gut tissue (Wormatlas).

Genes whose perturbation gives this phenotype (19):
- ZK742.3 (NADH:flavin oxidoreductase/NADH oxidase N-terminal domain-containing protein): (RNAi) WBPaper00006460
- ZK742.4 (NADH:flavin oxidoreductase/NADH oxidase N-terminal domain-containing protein): (RNAi) WBPaper00006460
- mom-4 (Mitogen-activated protein kinase kinase kinase mom-4): (allele) WBPaper00003656; (allele) WBPaper00058664
- kin-19 (Casein kinase I isoform alpha): (RNAi) WBPaper00003768
- sys-1 (Beta-catenin homolog sys-1): (RNAi) WBPaper00029120
- ZK742.6 (uncharacterized protein): (RNAi) WBPaper00006460
- pop-1 (Protein pop-1): (RNAi) WBPaper00032400; (RNAi) WBPaper00035290; (RNAi) WBPaper00029120
- lit-1 (Serine/threonine kinase NLK): (allele) WBPaper00003570; (allele) WB:WBVar00094680; (RNAi) WBPaper00003574; 2 more
- plp-1 (Transcriptional activator plp-1): (RNAi) WBPaper00032400
- apr-1 (Adenomatous polyposis coli protein;Adenomatous polyposis coli protein-related protein 1): (RNAi) WBPaper00002871; (RNAi) WBPaper00003570; (RNAi) WBPaper00003656; 1 more
- gsk-3 (Glycogen synthase kinase-3): (RNAi) WBPaper00003645
- xpo-1 (Exportin-1 C-terminal domain-containing protein;Importin N-terminal domain-containing protein): (RNAi) WBPaper00006460
- mom-1 (Protein-serine O-palmitoleoyltransferase porcupine): (allele) WBPaper00002871
- unc-22 (Twitchin;non-specific serine/threonine protein kinase): (RNAi) WBPaper00032400
- skn-1 (BZIP domain-containing protein;Protein skinhead-1): (allele) WBPaper00058664; (RNAi) WBPaper00029120
- mom-5 (Protein mom-5): (allele) WBPaper00002871; (RNAi) WBPaper00002871; (RNAi) WBPaper00003570; 1 more
- wrm-1 (Armadillo repeat-containing protein wrm-1): (RNAi) WBPaper00026736; (RNAi) WBPaper00002871; (RNAi) WBPaper00037107
- mom-2 (Protein mom-2): (allele) WBPaper00003570; (allele) WBPaper00058664; (RNAi) WBPaper00002871; 1 more
- pie-1 (Pharynx and intestine in excess protein 1): (RNAi) WBPaper00035290

Identifier: WBPhenotype:0000472
Synonyms: gutless
Parent terms: is a embryonic development variant
